# 15459216-TableA2d

Organism: Homo sapiens
Source: Harmonizome dataset GeneSigDB Published Gene Signatures
Set type: PubMedID
Association: gene-PubMedID associations by PubMedID of publication reporting gene signature
Measurement: association by data aggregation

Genes (18):
- DUSP8 (dual specificity phosphatase 8)
- EPB41L2 (erythrocyte membrane protein band 4.1 like 2)
- ITGB5 (integrin subunit beta 5)
- TRIM13 (tripartite motif containing 13)
- LDLR (low density lipoprotein receptor)
- EFNA2 (ephrin A2)
- TRIM16L (tripartite motif containing 16 like (pseudogene))
- KLF4 (KLF transcription factor 4)
- BCL7A (BAF chromatin remodeling complex subunit BCL7A)
- TPM2 (tropomyosin 2)
- ID4 (inhibitor of DNA binding 4)
- RB1 (RB transcriptional corepressor 1)
- TUBB3 (tubulin beta 3 class III)
- ZNF804A (zinc finger protein 804A)
- ALOX5 (arachidonate 5-lipoxygenase)
- NT5E (5'-nucleotidase ecto)
- SSBP2 (single stranded DNA binding protein 2)
- PNMA2 (PNMA family member 2)

Study: PMID:15459216
Link: http://genesigdb.org/genesigdb/signaturedetail.jsp?signatureId=15459216-TableA2d
